Signature: Lymphoma_Miyazaki09_204genes
Species: Homo sapiens
Database: GeneSigDB
Description: Table S2a. TCR signature gene set-Signature genes overexpressed in gdTCL
Tissue: Lymphoma
Study organism: Human
Platform: Agilent_HumanGenome
Source paper: PMID 18955564, TableS2a1

Genes (168):
AIG1 KLK13 PANX2 RP11-61A14.1 AC003102.1 ZCCHC13 RP11-35N6.1 LGR4 SEPTIN11 CTA-407F11.8 KLRC2 CYP4F2 CTCFL S1PR5 GDNF NKX2-8 SYCP1 PRR15 PCDH8 BAX AC112229.7 NPTN PRKAR1A SSR1 CENPB
ADRB1 MS4A5 FCRLB BTBD16 ACP3 PEX10 BMP7 SPAG17 AC079779.5 BCHE DRAXIN RP11-429H9.4 ERFE RP11-80B9.4 MARCO GPR37 ZNF784 H2BC5 TMPRSS12 APOBEC3B KIR3DL1 RNH1 U3 TNRC18 AK5
GPR153 NEUROG3 SYN1 KLHL13 CENPVL1 CTNNA2 ERICH3 PPP1R11P1 SCRT2 KRT86 FCGR3B TYMSOS LCE5A SLITRK3 SLC6A15 CDH7 APOBEC3A NCR1 RP11-790G19.2 SH3TC2 PCDHGA7 INSYN2A LINC02907 KLF16 ADAM30
FAM9A RP11-32K4.2 LDHAL6B STOM HNF1B ZIC1 PRDM16 Z83826.1 RP11-561O23.6 CREB5 FSCB TSBP1 FZD5 NUP62CL PCYT1B KIR2DL1 CRYGD LPAR3 TMT1B CD36 RP11-71E19.1 TEKTL1 NFKB1-AS1 KLRC4 FCGR3A
PTX3 SLC11A2 SLCO4C1 SYCE1L ZSCAN10 HES7 C3AR1 AVP SEZ6L SPACA5B TBKBP1 ST8SIA2 HPGD PIK3CG SOX1 ANXA9 FNDC3B C2CD4B SLC22A16 SPTLC3 HBM CRYAA ROPN1B CXCL12 APOH
CCDC83 RP11-118H17.1 RP11-320N21.1 C2orf78 EPHA6 SEC14L5 CCNJL SCARF2 GLIPR1 PAQR9 ZC3H11D RP13-511O19.1 VWA5B2 AC063977.1 RP11-547I7.2 KIR2DL4 RP11-232D9.3 ZNF575 RP1-269O5.2 LUZP4 XK BOLA1 ANKRD36BP1 C2orf80 FRAT1
KCTD9 VWC2 AC087392.3 AC135776.1 WNK2 EPB42 KLRD1 SPHKAP RP11-364B14.3 GPSM3 TAC1 HSF4 KCNQ1 RTN4R TRIM15 GLUL MLC1 HECW1
